Gene list: NON RARE IN EUROPE: Non-alcoholic fatty liver disease ORPHA:33271
Species: Homo sapiens
Database: Enrichr library Orphanet Augmented 2021
Set type: genes associated with a disease
Resource: http://www.orphadata.org/

Genes (102):
A1CF, ABCC6P1, ABCG5, ABCG8, ACOT12, ADH6, AFM, AFP, AGXT, AGXT2, AHSG, ALB, AMBP, ANGPTL8, APCS, APOA1, APOA2, APOA4, APOA5, APOB, APOC3, APOH, BHMT, C3P1, C8A,
C8B, CCND2P1, CFHR2, CFHR5, CPB2, CPN1, CPS1, CREB3L3, ENPP7, F10, F11, F13B, F2, F7, F9, FABP1, FETUB, FGA, FGB, FGG, FGL1, GC, HAO1, HAO2, HGFAC,
HPX, IGFBP1, INHBC, KARS1P2, KNG1, LBP, MAT1A, MBL2, MTND4P20, MTTP, NPC1L1, NR0B2, NR1H4, OIT3, OR10J6P, OTC, PAH, PLA2G12B, PNPLA3, PON1, PRAP1, PRODH2, RBP4, SAA4, SERPINA11,
SERPINA4, SERPINA5, SERPINA6, SERPINA7, SERPINC1, SHBG, SLC17A1, SLC17A2, SLC22A7, SLC25A47, SLC28A1, SLC2A2, SLC39A5, SLCO1B1, SMLR1, SULT2A1, TM4SF4, TM4SF5, TM6SF2, TMEM82, TTR, UGT1A4, UGT2B10, UGT2B27P, UGT2B4,
UNC93A, VTN
